oculopharyngeal muscular dystrophy
Xenopus tropicalis, Alliance of Genome Resources disease annotations

An autosomal dominant hereditary disease that presents in late in life and is characterized by DYSPHAGIA and progressive ptosis of the eyelids. Mutations in the gene for POLY(A)-BINDING PROTEIN II have been associated with oculopharyngeal muscular dystrophy.

Identifier: DOID:11719
Synonyms: oculopharyngeal dystrophy; oculopharyngeal muscular dystrophies; OPMD; progressive muscular dystrophy, oculopharyngeal type
Parent terms: is a myopathy of extraocular muscle; is a muscular dystrophy
Evidence codes: IEA electronic annotation

Associated genes (1):
- pabpn1 (poly(A) binding protein, nuclear 1): implicated via orthology, IEA based on PABPN1 (Hsa), Pabp2 (Dme)
